Organism: Homo sapiens
Source: CellMarker 2.0
Tissue: Kidney
Condition: normal

Marker genes (8):
- CD3D (CD3 delta subunit of T-cell receptor complex): experiment (PMID 30093597)
- CD3E (CD3 epsilon subunit of T-cell receptor complex): experiment (PMID 30093597, 34783463)
- CD8A (CD8 subunit alpha): reported as CD8; experiment (PMID 30093597, 32217761, 34783463)
- clone C8/144B: experiment (PMID 32217761)
- Dako: experiment (PMID 32217761)
- IFNG (interferon gamma): experiment (PMID 34783463)
- IL7R (interleukin 7 receptor): experiment (PMID 30093597)
- TRAC (T cell receptor alpha constant): experiment (PMID 30093597)

Cell type: CD8+ T cell, Kidney
Cell Ontology: CL:0000625
Papers: Single-cell transcriptomes from human kidneys reveal the cellular identity of renal tumors. Science (New York, N.Y.) 2018 (PMID 30093597) | Identification and validation of dichotomous immune subtypes based on intratumoral immune cells infiltration in clear cell renal cell carcinoma patients. Journal for immunotherapy of cancer 2020 (PMID 32217761) | Urine Proteomics and Renal Single-Cell Transcriptomics Implicate Interleukin-16 in Lupus Nephritis. Arthritis & rheumatology (Hoboken, N.J.) 2021 (PMID 34783463)
